Organism: Bos taurus
Source: Gene Ontology annotations
Aspect: biological process
Evidence codes: IEA electronic annotation; ISS sequence or structural similarity

Genes annotated directly (2):
- ATL3 (atlastin GTPase 3): involved in, IEA
- ATL1 (atlastin GTPase 1): involved in, ISS (part of endoplasmic reticulum tubular network membrane organization); IEA

GO term: endoplasmic reticulum membrane fusion
The joining of 2 or more lipid bilayer membranes that surround the endoplasmic reticulum.
Identifier: GO:0016320
Synonyms: ER membrane fusion
Parent terms: is a endoplasmic reticulum organization; is a endoplasmic reticulum membrane organization; is a organelle membrane fusion
